OTX1 (orthodenticle homeobox 1)
Homo sapiens, ChEA3 tissue library, colon

Content: genes co-expressed with the factor in samples of this tissue

Co-expressed genes (300):
KCNH3, FBXL16, LARGE2, TP73, ISYNA1, TNNT1, CPNE7, RAC3, DNAAF3, PRRT4, NKX2-8, TNNI3, GTSF1, CSAG3, CGB7, ICAM5, POMGNT2, SLC22A31, BOP1, LHX2, MAGEB2, GABRD, RTN4RL2, B4GALNT1, GSTM3P1,
ACTR5, VARS1, FBXO41, CDT1, PTH2, KLHL17, KREMEN2, CRLF1, ANKRD19P, ASIC1, ZIC2, CTU2, NOC2L, UTP4, IRX4, PAK6, DBNDD1, M1AP, CILP2, RASGEF1A, NME1, DMKN, CCDC137, RECQL4, HOXC9,
SHISA8, NKX6-1, KHDC1L, STIP1, KHSRPP1, CHD5, ARHGEF19, PRMT5, EEF1A2, GCSH, ARL14EPL, CBX2, DKK1, PLEKHN1, MAGEA2, NTF4, TMEM221, UBE2O, NXPH4, GRIN2D, NUP188, ESPL1, DIRAS1, TRIM28, CSAG2,
PLK1, ADGRL1, FOXD4, NOB1, TYMS, MSLNL, FOXC1, CDC20, CST6, PRMT1, IGF2BP3, LMX1B, MCIDAS, ABHD10, FAAHP1, PLAC8L1, RUVBL2, TUBG1, ELFN2, GBX1, HAGHL, POLR3G, FRMD5, FAM131C, CTB-60B18.23,
EMC8, DNMT1, NPM3, EME1, TEDC2, PRAME, SPDYC, DHX30, CBX1, HBE1, PYCR1, GTPBP3, AOC2, SPINDOC, GPAT2, TAFA3, PARP2, KIFC1, RP1-85D24.1, NMU, NEIL2, GABRQ, UBE2S, TK1, FASN,
MAD2L2, KHSRP, ACD, RRP9, ATAD3A, XAB2, MAGEA3, SNAPC4, PKN3, SLC4A11, LRFN1, CCNF, HGS, RNPS1, TWNK, AMH, MEN1, FOXK2, TAF9P3, CDR2L, WNT10B, CDCA5, NPM2, MEIOSIN, PUF60,
WRAP73, BYSL, CDK2, EXOSC9, RTBDN, LMTK3, FAM241B, GTF2H4, RPA1, CAD, MAPK12, USH1G, NPW, GAMT, KCNQ2, TMEM151A, GSTT2, SLC16A8, KIF18B, CTB-60B18.22, PKMYT1, SLC4A3, THOP1, ALYREF, SYT3,
ASIC3, GAL, KPNA2, PA2G4, ONECUT3, FEN1, NUP85, NTSR1, CCT3, CSF2RBP1, KLC2, PPRC1, TACC3, NT5C3B, FDXR, GEMIN4, DLX4, GCAT, GPS1, CCDC124, SLC10A4, SHOX2, PITX3, DRC4, QSOX2,
C2CD4C, SNRPB, XRCC6, NOP2, LMNB2, CTD-2318O12.1, NACC1, AC026954.6, KIF2C, WNT3A, POLRMT, TBCD, CCT7, TRAP1, KISS1R, HS3ST1, UTP18, HMGA1, RP11-11A9.1, CD164L2, RAD54L, MCM5, BIRC5, SSRP1, GINS2,
USP10, CDH3, ARHGAP39, CCT8, TMEM59L, POLD1, PAX2, UCN, SRP68, USP39, RBMXL2, PERM1, PNPLA5, PRR23D1, FANCA, PABIR2, ATP2A1, KRT10-AS1, TSSK5P, WNT16, CYP24A1, KLK8, PRR23D2, HSP90AB1, AP3S1,
CDCA8, NUP93, ERCC2, PAICS, MRGBP, PDP1, RNF208, DHX37, TMEM201, RP11-5P18.10, FANCG, BCL2L12, NAT14, TRMT112, GTSE1, DNAAF5, LYG1, FGFRL1, ALOX12B, FOXD4L1, EPOP, CPLX1, CHAF1A, TROAP, UHRF1,
SLC25A22, TCOF1, PTBP1, CRABP2, CDCA4, ATP4A, MCM2, SUMO2, MAPT, PMPCA, TUBB4A, ENTR1, DSCC1, RP11-551L14.7, MCM3, MRPL38, CFAP46, PIERCE1, KCNK13, INCENP, ATXN7L2, RP11-114H23.3, MCM6, CTXN1, PDCD11
